Organism: Homo sapiens
Source: Enrichr library PFOCR Pathways 2023
Set type: genes read from a pathway figure of a published paper
Resource: https://pfocr.wikipathways.org/

Genes (10):
IRF3 FITM2 SRC CAV1 IGF1 MTOR AMBRA1 INS BAG3 INS2

Set: PMC5697417 F2
Study: PMC5697417
